Compound: Delavirdine
Species: Homo sapiens
Database: DSigDB
Evidence: ChEMBL activity

Targets (5):
- ABCB1 (ATP binding cassette subfamily B member 1)
- ABCC1 (ATP binding cassette subfamily C member 1 (ABCC1 blood group))
- ABCC2 (ATP binding cassette subfamily C member 2)
- ABCC3 (ATP binding cassette subfamily C member 3)
- ABCG2 (ATP binding cassette subfamily G member 2 (JR blood group))
